Organism: Homo sapiens
Source: CellMarker 2.0
Tissue: Colon
Condition: Colon Cancer

Marker genes (1):
- CXCR5 (C-X-C motif chemokine receptor 5): experiment (PMID 35221332)

Cell type: T follicular helper(Tfh) cell, Colon, Colon Cancer
Cell Ontology: CL:0002038
Papers: Single-cell transcriptomic profiling unravels the adenoma-initiation role of protein tyrosine kinases during colorectal tumorigenesis. Signal transduction and targeted therapy 2022 (PMID 35221332)
